regulation of neural crest cell differentiation
Homo sapiens, Gene Ontology annotations

Any process that modulates the frequency, rate or extent of neural crest cell differentiation.

Identifier: GO:1905292
Parent terms: is a regulation of stem cell differentiation
Regulates: regulates neural crest cell differentiation
Aspect: biological process
Evidence codes: ISS sequence or structural similarity

Shown not to apply (1):
- BMPR1A (bone morphogenetic protein receptor type 1A): involved in, ISS
